telomeric repeat DNA binding
Bos taurus, Gene Ontology annotations

Any molecular function by which a gene product interacts selectively and non-covalently with a telomeric DNA repeat sequence.

Identifier: GO:0042162
Synonyms: telomeric repeat binding
Parent terms: is a sequence-specific DNA binding
Child terms with annotated genes: double-stranded telomeric DNA binding (7); single-stranded telomeric DNA binding (10); telomeric G-quadruplex DNA binding (2)
Aspect: molecular function
Evidence codes: IBA biological aspect of ancestor; IEA electronic annotation

Genes annotated directly (1):
- XRCC6 (X-ray repair cross complementing 6): enables, IEA; IBA

Genes annotated directly: enables, IEA (13):
TP53BP1 SMG5 TERF1 TERF2 NUCLEOLIN ACD POT1 TINF2 PIF1 XRCC5 ZBTB10 HNRNPD HMBOX1

Genes annotated directly: enables, IBA (5):
A0A3Q1MFW6 F1MLM3 A0A3Q1MGF7 TELO2 SMG6

Genes annotated directly: enables, IBA; IEA (4):
TERF2IP, CTC1, STN1, TEN1

Further genes annotated to more specific terms (8):
BLM, F1N235, WRN, APEX1, HNRNPA2B1, RAD50, HNRNPA1, LOC538435
